GO term: cellular response to antibiotic
Species: Gallus gallus
Database: Gene Ontology annotations
Description: Any process that results in a change in state or activity of a cell (in terms of movement, secretion, enzyme production, gene expression, etc.) as a result of an antibiotic stimulus. An antibiotic is a chemical substance produced by a microorganism which has the capacity to inhibit the growth of or to kill other microorganisms.
Identifier: GO:0071236
Parent terms: is a response to antibiotic; is a cellular response to chemical stimulus
Aspect: biological process
Evidence codes: IEA electronic annotation

Genes annotated directly (1):
- CRIP1 (cysteine rich protein 1): involved in, IEA
